Transcription factor: ZNF75D (zinc finger protein 75D)
Species: Homo sapiens
Database: ChEA3 tissue library, circulatory
Content: genes co-expressed with the factor in samples of this tissue

Co-expressed genes (300):
ERVW-1 BAZ2B TIGD1 DMTF1 B4GALNT2 VPS13C SHPRH ZNF235 AKR1B15 ZMYM2 RP11-646I6.3 HMBOX1 ARHGEF6 AC008072.1 ZBTB37 TTC34 KMT2C ZNF445 CREBZF SCART1 ZNF233 ZFP14 RP11-124L9.2 UNC80 MBD5
IGFL4 ZNF670-ZNF695 ANKRD36BP2 ZNF292 PCCA CPLANE1 PIKFYVE POLR1HASP FNTA CC2D2B UBN2 TET2 CCDC125 KIAA2012 EFCAB13 PFN1P2 CAPS2 AC092881.1 ATAD2B BRWD1 ZBTB44 RP11-203I2.2 APOL4 ACSM2A CYB5R4
EPPIN AL023806.1 NXNL2 ZNF280D RP11-484L7.2 SULT1C5P ZNF678 EYS BLTP1 GOLGA2P5 ZC3H11A SMAD2 USP34 KCNJ13 DELEC1 TASOR MYORG PDXDC2P NPAP1 AP3B2 LHFPL5 RP11-231N9.1 RP11-274B21.1 RP11-308D16.2 TAOK1
ZNF37A FGF13 ASB4 DYNAP GPR18 PTEN STK33 TRAPPC3L DDHD1 PGBD2 DCP2 USF3 PHIP SPATA6L RUFY3 SNX13 SETX OLA1P3 POU2F1 UTS2B TBCK RP11-1023L17.1 TMC2 ZNF160 REV3L
FAM151B VNN3P LYST GOLGA2P11 RDH16 TPH2 HELB AC024560.3 CCDC171 KDM7A ZNF638 TMEM14EP KLRD1 AGO3 PHC3 DDX17 ARID2 MKLN1 ARID1B RP11-9J18.1 CCDC148 ZNF83 KIAA0825 SMG1 RP11-124L9.1
PHF3 DGKH CFL1P1 MON2 BMS1P1 ZEB2 NFAT5 LINC02898 AP000347.2 RP11-504P24.3 KLF8 GADL1 RP11-848G14.5 RPAP2 CFAP69 SERPINA10 LNPEP ZNF510 POU5F2 C12orf76 GOLGA8N DPY19L2P2 WASH5P HELZ ZNF347
PTAR1 FAM47E RP11-188C12.2 CTD-2554C21.2 VPS13B ANKRD10 RP11-453N18.1 CHD9 SZT2 GALR1 ANKLE1 ALPK1 ATP10B RP11-153M7.3 TEX35 ZNF429 BLOC1S6 ZNF562 ZNF264 RP11-455G16.1 CYB5R5 RP3-449O17.1 MTRFR DICER1 SPEF2
ANKRD20A19P TBL1XR1 LPP C4BPB CRYBG3 KANSL1L NUDT16L2P PARP15 NOPCHAP1 WTIP PRDM5 ZSCAN30 CEP350 MARCHF1 ZNF782 LRIG2 GPATCH2L PDSS1P1 SMG1P3 CHP2 ODF2L HOOK3 USP33 PCDHA4 MAGI2
CLN5 ZNF471 GRK3 CRLF3 N4BP2L2 SLC60A2 ADGB POFUT3 NUFIP2 SCAF11 NBEAL1 ZNF619 VMP1 MLH3 SREK1 MYO9A TEX9 RP11-33B1.1 PUS7L NIPBL JAK2 CARINH AC073333.1 ANKEF1 PPP5D1P
ZNF37BP L3MBTL1 CC2D2A FAM135A ZC3H11D PIK3CA ADH4 RP11-277I20.2 SLC6A20 FAM241A XRN1 ICE2 STARD9 AL136097.1 ZFYVE16 NEDD4 KYNU CCDC122 RBM33 TET1 CFLAR NOTCH2NLA AC010240.2 KALRN MAK
RAB11FIP1P1 FAR2P2 RPL18P10 RP11-157K17.5 SYN3 ADAM32 ZNF615 USP37 TENT2 ZNRF2 LRRC37B ZBTB25 USP49 ASPA HAPSTR1 ZNF439 TAS2R18P BMS1P17 CALB1 NKTR EFCAB5 TRIM33 ZNF529 NPIPB9 CYP46A1
ZNF780A PCNX1 ZNF546 HTN1 TMEM229B SBF2 GLIPR1L2 EFHC1 DMXL1 CCDC30 CLASP2 RBL2 PPIP5K2 DENND4C ZNF808 AGO4 CACUL1 ZNF44 PATE4 NFX1 CSF1R TMEM45A AP002962.1 TCEANC2 NSD3
